Callithrix sp.: curated Gene Ontology annotations
Source: UniProt-GOA
Evidence codes: ISS sequence or structural similarity

egg coat (cellular component, GO:0035805)
- ZP3 (Zona pellucida sperm-binding protein 3): located in, ISS

extracellular matrix (cellular component, GO:0031012)
- ZP3: located in, ISS

extracellular region (cellular component, GO:0005576)
- CD59 (CD59 glycoprotein): located in, ISS
- ZP3: located in, ISS

plasma membrane (cellular component, GO:0005886)
- CD59: located in, ISS; is active in, ISS
- ZP3: located in, ISS

carbohydrate binding (molecular function, GO:0030246)
- ZP3: enables, ISS

protein sequestering activity (molecular function, GO:0140311)
- CD59: enables, ISS

receptor ligand activity (molecular function, GO:0048018)
- ZP3: enables, ISS

structural constituent of egg coat (molecular function, GO:0035804)
- ZP3: enables, ISS

binding of sperm to zona pellucida (biological process, GO:0007339)
- ZP3: involved in, ISS

blastocyst formation (biological process, GO:0001825)
- ZP3: involved in, ISS

egg coat formation (biological process, GO:0035803)
- ZP3: involved in, ISS

humoral immune response mediated by circulating immunoglobulin (biological process, GO:0002455)
- ZP3: involved in, ISS

negative regulation of DNA-templated transcription (biological process, GO:0045892)
- ZP3: involved in, ISS

negative regulation of activation of membrane attack complex (biological process, GO:0001971)
- CD59: involved in, ISS

negative regulation of binding of sperm to zona pellucida (biological process, GO:2000360)
- ZP3: involved in, ISS

negative regulation of complement activation (biological process, GO:0045916)
- CD59: involved in, ISS

negative regulation of complement-dependent cytotoxicity (biological process, GO:1903660)
- CD59: involved in, ISS

oocyte development (biological process, GO:0048599)
- ZP3: involved in, ISS

positive regulation of DNA-templated transcription (biological process, GO:0045893)
- ZP3: involved in, ISS

positive regulation of T cell proliferation (biological process, GO:0042102)
- ZP3: involved in, ISS

positive regulation of acrosomal vesicle exocytosis (biological process, GO:2000368)
- ZP3: involved in, ISS

positive regulation of acrosome reaction (biological process, GO:2000344)
- ZP3: involved in, ISS

positive regulation of antral ovarian follicle growth (biological process, GO:2000388)
- ZP3: involved in, ISS

positive regulation of humoral immune response (biological process, GO:0002922)
- ZP3: involved in, ISS

positive regulation of inflammatory response (biological process, GO:0050729)
- ZP3: involved in, ISS

positive regulation of interleukin-4 production (biological process, GO:0032753)
- ZP3: involved in, ISS

positive regulation of leukocyte migration (biological process, GO:0002687)
- ZP3: involved in, ISS

positive regulation of ovarian follicle development (biological process, GO:2000386)
- ZP3: involved in, ISS

positive regulation of type II interferon production (biological process, GO:0032729)
- ZP3: involved in, ISS

positive regulation of type IV hypersensitivity (biological process, GO:0001809)
- ZP3: involved in, ISS
